Organism: Homo sapiens
Source: ChEA3 tissue library, cervix
Content: genes co-expressed with the factor in samples of this tissue

Co-expressed genes (300):
FABP5P7, ZNF625, TMEM265, MAL2, COCH, AC027612.6, FOXA2, ZNF718, PRSS3, TUBBP5, IVL, MOCS1, MAP9, THSD1, ANO1, CTNNBIP1, CREB1, MALL, ZNF137P, ERICH2, ZNF525, SCEL, CERS6, MGAT2, SH3BGRL2,
ARL2BP, ANKRD6, GJB5, BMS1P10, SH3BP1, ZNF415, FGF11, RP11-255H23.2, HOXB4, RNASE7, P2RY1, HOXA1, GJB6, CLCA3P, GPR15LG, PCDHA12, RP11-618P13.1, GPN1, RP11-794P6.2, GJB4, FAM91A1, ZNF702P, ZNF845, LINC00431, EPB41L5,
OVOL1, NLRP3P1, CARD11, CSNK1A1, ZNF883, ABTB3, HOXB2, ZNF32, CSNK2A1, CRISPLD1, RP11-611L7.2, ZFP90, RP11-453E17.3, ZNF608, RCAN3, FSIP1, AC098826.5, EHHADH, TTC6, SPTLC1P1, HOXA9, RAET1L, RNF2, EHBP1, TMEM191A,
TBC1D14, RP11-204M4.2, MTURN, SYNJ2BP-COX16, RAB27B, CSNK2A3, CTD-2583A14.9, FHOD3, YTHDF3, NXPH3, C3orf38, MFAP3L, AP003419.11, RPL7L1P1, TP53TG3D, IDS, PCGF3, NT5C1B, TP53TG3, LRRC8B, ZNF410, OR1H1P, MAX, RP11-402P6.9, ZNF699,
TMEM256-PLSCR3, TPTE2P1, RAMP2, SYNJ2BP, ETNK2, MYADM, HNRNPA1P62, SAA1, FLG, RP11-1223D19.2, SALL2, UBE2Q2, STX6, IFNWP19, MED27, NCOR1P1, ADIRF, STARD5, NCK2, TTC3P1, SCN3A, ZNF569, KIAA0040, RP11-146B14.1, ZNF404,
RP11-248C1.3, AC244489.1, HOXA3, FKBP4P1, FREM1, HSD3BP5, THBS4, ZFP92, TEX21P, IFT70A, AC093724.2, SMAD1, UGT2B7, INPP5A, UNC119B, BRMS1L, SMOC2, OR10Y1P, MRPS31P4, KCNE2, FAM90A26, STARD13, TNNI3K, SNRPCP3, LCE3D,
RP11-611O2.3, HDAC9, PTENP1, ATP10D, NSFL1C, ST13P20, IQUB, FAM110A, DDIT4L, CA3, SBSN, CCND2, AC090774.2, RASA4DP, REP15, FAM90A1, ERLEC1P1, GLUD2, BMS1P12, SCAMP1, RP11-15H20.8, NPIPA8, PTCHD3P1, CYP4F25P, CYP2U1,
RPSAP41, CLVS2, RP11-748H22.1, AC092835.2, OR10AB1P, PIP4P2, C6orf47, CTD-2666L21.1, CD27, ENHO, FOXD1, DPY19L4, CH17-13I23.3, RP11-262H14.11, AMD1P1, TMED7-TICAM2, SSPN, RGS5, GAS6, ENTPD3, KRT2, KCNJ4, HSD3BP4, PRICKLE1, RP11-211N8.3,
UBE2L4, ASXL3, PRKG1, ANKRD40, SAA2, RP11-848P1.9, ZCCHC18, FAM91A3P, XYLT1, ADH1A, RP11-64D22.5, NBPF7P, RP11-413E6.11, SPOPL, UBE2Q2P16, OR2A20P, OR6E1P, KIZ, GRPR, FAM90A24, RAI2, TMEM61, SMIM10L2A, TRIL, ERICH3,
RP11-266K4.1, SGMS2, RP11-475I24.9, ZNF729, LINC03124, RP11-478C6.2, RP11-844P9.2, HSD3B1, OR2C3, RPL23AP49, RP11-903H12.5, HNRNPA1P57, MTTP, RP11-553K23.2, CSNK1G1, PLD5, RP11-17M15.2, ST13P15, RP13-33H18.1, NEFL, SFTA2, AC243587.1, HMGN2P5, CDC42EP3, RP6-24A23.6,
AP002884.2, AC018735.1, CBY1, ABCB4, PRICKLE2, LMOD1, ERICH6, RP11-1277A3.2, SAA4, RNASE4, ADH1C, FAM187B2P, MUCL3, XKR7, BRWD1P2, OR5BA1P, ZCCHC12, ACOT6, GXYLT1P4, PABPC5, LDB2, APBA1, PPP1R2P4, CILP, OR2A4,
BBOF1, RFLNA, CFAP47, ADAD2, RIMBP2, GDF7, UGT1A6, TRIM26BP, ACSM1, FXYD6, TMEM191B, RP11-342A23.1, ADAMTS19, CCDC181, ENPP7P10, SMO, GNRHR, RP11-1221G12.2, RP1-172H20.4, ULK4P3, AC010547.9, BMS1P21, SLC16A12, PDZRN4, FAM90A12

Transcription factor: ZNF256 (zinc finger protein 256)
